Organism: Bos taurus
Source: Gene Ontology annotations
Aspect: molecular function
Evidence codes: IEA electronic annotation

Genes annotated directly (2):
- RECQL: enables, IEA
- IGHMBP2 (immunoglobulin mu DNA binding protein 2): enables, IEA

GO term: double-stranded DNA helicase activity
Catalysis of the reaction: ATP + H2O = ADP + phosphate, in the presence of double-stranded DNA; drives the unwinding of a DNA helix.
Identifier: GO:0036121
Synonyms: double-stranded DNA-dependent ATP-dependent DNA helicase activity; double-stranded DNA-dependent ATPase activity; dsDNA-dependent ATP-dependent DNA helicase activity; dsDNA-dependent ATPase activity
Parent terms: is a DNA helicase activity
